# Fanconi Anemia

Organism: Homo sapiens
Source: DisGeNET, all sources
Class: Disease or Syndrome

Score 0.3 or more (25):
- FANCA (FA complementation group A)
- FANCC (FA complementation group C)
- FANCD2 (FA complementation group D2)
- FANCG (FA complementation group G)
- FANCL (FA complementation group L)
- FANCM (FA complementation group M)
- BRIP1 (BRCA1 interacting DNA helicase 1)
- SLX4 (SLX4 structure-specific endonuclease subunit)
- BRCA1 (BRCA1 DNA repair associated)
- ERCC4 (ERCC excision repair 4, endonuclease catalytic subunit)
- RAD51 (RAD51 recombinase)
- RAD51C (RAD51 paralog C)
- UBE2T (ubiquitin conjugating enzyme E2 T)
- XRCC2 (X-ray repair cross complementing 2)
- MAD2L2 (mitotic arrest deficient 2 like 2)
- BRCA2 (BRCA2 DNA repair associated)
- FANCF (FA complementation group F)
- FANCI (FA complementation group I)
- FANCB (FA complementation group B)
- FANCE (FA complementation group E)
- TNF (tumor necrosis factor)
- PALB2 (partner and localizer of BRCA2)
- ERCC1 (ERCC excision repair 1, endonuclease non-catalytic subunit)
- RFWD3 (ring finger and WD repeat domain 3)
- MX1 (MX dynamin like GTPase 1)

Score 0.1 to 0.3 (13):
USP1, ZNF276, ATM, BLM, CHEK1, FAH, GAS2, PRKN, POLG, TP53, FAN1, MUL1, CBLL2

Score below 0.1, mostly text-mined (355):
IFNG, ATR, CD34, FUT1, PARP1, RUNX1, COL11A2, NBN, RAD18, ALDH2, BACH1, SNU13, PCNA, RPS19, DLK1, FAAP20, H2AX, HPRT1, MLH1, MRE11, SPTAN1, DCLRE1A, NLRP2, FAAP24, COX4I1,
CSF3, E2F1, GH1, GYPA, HNF4A, HES1, HSP90AA1, IFNA1, IFNA13, IL3, IL6, MSH2, NPM1, OCRL, PTEN, UCN, RAD50, WDR48, DCLRE1B, ABL1, CASP3, CDK1, CDC42, CTBP1, CTSB,
DDX11, TIMM8A, ERCC2, MECOM, GATA3, MSH6, IGF1, IL1B, IL2, ME1, KITLG, MMP9, OPRM1, PAK1, PMS2, POLD1, PPARG, MAPK1, PRTN3, RAD51D, RB1, SCT, SMARCA4, SOD2, STAT1,
TERC, TGFB1, TP53BP1, TTK, TXN, XRCC3, RNF8, MSC, PRDX6, KAT5, SYF2, HPGDS, UHRF1, REV1, MKS1, NLN, ATAD5, FAAP100, OPN4, ERVW-4, AAVS1, ACP1, ADH5, AFP, ALDH1A1,
AR, ATRX, BAX, BCL6, BCR, BCS1L, BIK, CASP8, CAT, CAV1, RUNX3, CCK, CCNB1, CCNE1, CD33, CD38, CD44, CD48, CD68, CDH1, CDKN1A, CFL1, CLCN5, CCR7, ABCC2,
CREBBP, CRK, MAPK14, CSF2, CTNS, CTNNB1, CYP2A6, CYP2B6, CYP11A1, DAXX, DHFR, NQO1, DNA2, EGR1, EIF4E, ENO1, EPHB2, EPO, ERBB2, ERCC5, EZH2, FEN1, FHIT, FOXF1, FN1,
FXN, FRA16D, MTOR, FRZB, FUS, XRCC6, GABRB1, GABRG1, GFAP, GLRX, GOLGA4, GPX4, GSK3B, GSTM1, GSTP1, GSTT1, GYPB, GYPE, HBG2, HIC1, HIF1A, HLA-DRB1, HSPA4, ICAM1, IL3RA,
IL10, INHBA, INSR, ITGB1, JAK2, KIT, STMN1, LPL, LRP2, SMAD4, MCM4, MCM6, MECP2, MEF2C, MEN1, MGMT, CIITA, KMT2A, MMP2, MMP7, MRC1, MSH3, MTHFR, MYH2, MYH4,
NCAM1, NME1, NOTCH1, PAX6, CHMP1A, PDGFRB, PFKFB3, SLC25A3, PHF1, PIN1, PMS1, PRKAA2, PRKDC, MAPK8, EIF2AK2, PSEN1, PSMA7, PSPH, PTCH1, RAC1, RAD51B, RAD52, RBBP8, OPN1LW, REG1A,
RELA, REV3L, RNF4, ATXN1, CCL3, SELP, SFRP1, SLC1A3, SOAT1, SPP1, SPTBN1, STAT5A, STAT5B, SYT1, TAP2, TBX1, ZEB1, TERF2, TH, TOP1, TP73, TPO, TRAF2, TYRO3, UBE2B,
VCAM1, EZR, WEE1, WNT5A, WRN, WT1, XPA, XPC, XPO1, XRCC4, XRCC5, ZNF236, LEPQTL1, CXCR4, AIMP2, USP11, BRAP, CUL4B, PPM1D, CDK10, RUVBL1, TNFSF10, GGH, CPNE3, MBD2,
EXO1, XPR1, MAPKAPK2, RECQL4, GRAP2, TBPL1, VPS9D1, HDAC9, TELO2, SH2B3, DNM1L, PTPRU, EDIL3, ABCC4, IKZF1, RACK1, AHSA1, USP16, PLK2, RUVBL2, PPARGC1A, FSTL1, CHEK2, DKK1, BRMS1,
RNF19A, SETBP1, POLDIP2, PHGDH, ZBTB32, BABAM1, GPR132, DONSON, TLR7, TLR8, ZBTB7A, GINS2, UIMC1, CT55, PARPBP, NEIL3, MCM10, IL17RB, ATF7IP, PAG1, RETN, SLC12A9, PCBP4, TIGAR, SALL4,
UBL5, PKNOX2, GORASP1, EFCAB6, MRPL36, WNK1, ELOVL6, FSD1, NEIL1, ARHGAP24, BCL2L12, FSD1L, USP48, FAM120B, BMF, MTDH, RBM45, SLCO6A1, NDUFAF6, ROMO1, RNF168, CENPX, RRDX, GSTK1, MIR146A,
MIR181C, MIR34A, XRCC6P5, TCF4, DEL11P13

UMLS: C0015625
